Gene list: b-lymphoblast
Species: Homo sapiens
Database: Harmonizome dataset TISSUES Text-mining Tissue Protein Expression Evidence Scores
Set type: tissue
Association: protein-tissue associations from automated text-mining of biomedical literature
Measurement: association by text-mining

Genes (556):
CYP2A6, CYP2C9, CYP2D6, CYP2D7, ADA, TMEM175, RCSD1, PPIG, CYP1A2, PNP, CD19, HLA-A, CYP2C19, CCDC92, HPRT1, CYP2E1, CHAF1B, NT5E, HLA-DMA, HLA-DMB, PAX5, GOLGA6A, GOLGA6B, ABL1, TARBP1,
HLA-B, PCDHGA12, KLHDC8B, IL2, CYP1A1, PGAP1, CD4, ADK, CYP2C8, NRG1, CD34, B4GALT3, B4GALT2, AHCY, CYP3A4, IRF4, FIZ1, PREB, DNTT, DCK, CD99, HLA-C, PAX2, CHL1, CYP2B6,
TBL1XR1, PRF1, ICAM1, AKAP8L, WRN, CR2, CD79A, ETV6, SPINK2, FAS, B2M, NUSAP1, B4GALT1, GZMK, BLACE, HLA-DRB1, EPHX1, ZMYM2, CD33, FANCC, NDUFV2, STK38L, UGT2B11, ICAM2, DACH2,
NCAM1, CD5, BCL6, UGT2B10, TAOK1, EVPL, UGT2B15, CD22, IFNA1, CD58, ARID4A, TAX1BP1, DECR1, SLC25A30, PSMB9, TNFRSF13C, RUNX1, LGALS1, AKAP8, AFF1, POU2F2, IL2RA, CEACAM3, POLM, FGFR1,
RANGAP1, THY1, B4GALT5, PSMB5, FCRL4, TANK, ENTPD2, BCR, ITGA4, HLA-DPA1, NEIL1, ICAM4, PAPSS1, ITGAL, FASLG, ANKRD2, DNA2, HLA-E, UGT2B7, C1R, SH3GL1, TRPC3, HLA-DRB4, HRAS, IGF2BP1,
PRPS2, CD44, PBX1, GYPE, IL18RAP, TNFSF13B, CD200, MAP3K1, PRKCD, MYC, CXCL9, ICAM3, RP9, BTK, CTSS, PRPS1, PRDX6, CD80, COMT, GCAT, GRM3, ICAM5, BST1, LYN, PPAT,
MAX, CDIPT, LAMP2, RAG1, B3GAT2, CTCF, AKAP17A, NIPBL, AP1AR, PLCB2, HAX1, ADAM22, SRD5A1, NT5C2, FCER2, MICA, GZMB, NUP214, DGUOK, SNRNP40, TPX2, AKT1, HRK, CIITA, CAVIN1,
TF, ATAD2, DR1, GNB3, H3-7, FANCB, INSR, IRF9, MDC1, H3-3B, H3-3A, PRKCSH, IL24, KRAS, CD40LG, MS4A1, SUCLG2, ALK, IL6, PARP1, HLA-DQA2, SPIB, HSD3B2, CD69, MTHFR,
IL5, CNTN5, CES1, GHR, INS, SNRPA, TP53, HLA-DQA1, C1orf35, SDC1, CES2, NR3C1, CD2, IDE, IGF1, RPL9, UBD, TACR1, CALR, NPB, CPLX2, CD59, RNGTT, HCG4P11, HLA-F,
UBA6, BST2, TAC1, NCCRP1, IL6R, ANXA5, DAZAP2, CES5A, LPO, AADAC, CES3, CD40, CD3D, USHBP1, GRHL1, UPP1, LONP1, PRL, GPR135, JAK2, ITGB7, UMPS, PTAFR, MCC, PRG2,
GPC1, RO60, SGO2, FN1, TFRC, ZNF521, IGF2, STAG3, IMPA2, MDM2, PDCL, CD81, TRAC, CD38, MAPRE2, HIRA, GH2, IGHV4-34, GADD45A, CEBPG, IGH, STAT1, SCYL1, NLE1, FDFT1,
TACR2, HLA-DQB1, SYCP1, RRAD, PDE4D, TNFAIP8, CDK4, HLA-DQB3, DGAT2L6, HSP90AA1, IL1B, NSL1, HLA-DPB1, SGO1, NGFR, SERPINB6, BCL6B, CD86, SYCP3, FGR, GH1, SDF4, AMPD3, MARCKSL1, TXNIP,
IGF1R, BORA, TLR1, IFNA2, THRA, CFAP70, CSF2RA, TLR5, AHR, CD48, ITGB8, PRB3, PDLIM7, ITGB6, TRPC1, STAT3, SRC, NR1I3, LSP1, NUMA1, TOP1, CCND1, IFNGR1, IMPA1, GADD45B,
MTO1, MRPL3, HLA-DRB5, HLA-G, SDC4, OR10K2, H2AX, SEMA4D, TRAF4, JAG1, VCAM1, ATL2, PMEL, HYLS1, MCL1, EGR2, FBXL2, B4GALT6, UHMK1, RFXANK, CNMD, TLR3, PIGA, DNMT1, MRAP,
ALOX5, WNT3, FKBP5, RAB8A, SRRM1, LTA, PPCDC, GPR162, PADI4, IPO4, CRKL, CDR2, BCAR1, IL12B, CFH, PPP1CA, VIL1, FKBP4, FOXG1, IPO8, SDC2, AMFR, APOBEC3G, SRXN1, USF1,
CD9, ABCB4, FCGR1A, AMBP, KPNB1, IGFBP4, MAP3K4, IRF6, TRAF1, TMEM245, CEBPD, RPL10, PPT1, GSTM1, IPO5, ITGAD, NFX1, C8B, CRK, SRGN, TMEM11, CTLA4, LILRB1, VPS11, TNFSF11,
TCN2, TLR2, HDAC1, CLDN4, CLEC3A, TNF, UBA1, TNFRSF11A, IGFBP6, PARP9, STAT5B, SH2D1A, DYNLT1, ST6GAL1, GPR55, MARCKS, RPS8, FZD1, CKAP2, CD226, CLEC2B, XG, CLEC10A, SRI, MAP4,
SCGB1D1, MADCAM1, RHCE, DDX3Y, COLEC10, CD82, PLIN2, CCNE2, SLAMF1, AHCYL2, UGT1A6, TNFRSF10B, MECP2, TRPC6, RNASE3, CDKN2A, PSMB10, RNASEH2A, SNHG12, MMP10, AZU1, KLRD1, B3GAT1, TXN, SPA17,
PLCG1, ADRB1, NPEPPS, TCF12, UGT1A3, FRAT1, SIGLEC10, ITGB4, MMP9, MICB, PRAME, NANOG, SMPD1, IGHV4-39, SLC29A3, POMT2, RFX1, CD6, SOX2, SFRP1, PNMA2, CYP1B1, TSKU, RHD, GLIS2,
TIGAR, NFE2L2, PDE4C, SP1, LALBA, ST6GAL2, CHD4, TAPBP, UGT1A7, CD24, DPYD, UGT1A10, CTSB, IGBP1, UGT1A8, AHCYL1, UGT1A5, UGT1A4, SEBOX, KMT2A, TNFRSF11B, DMBT1, PDCL2, PCSK7, EEF1A1,
IL4, PLCG2, UGT1A9, YES1, SPART, PRLR, ITGA6, STAT6, IGHV3-9, BAX, HSP90B1, ASMT, PTPN13, SLC38A4, CFI, RBMS1, IFNG, GABRB3, CHI3L1, HNRNPK, CCL3, WT1, PIDD1, PTPN11, ID4,
RRAS, LGALS7, GNRH2, EPX, PPFIA1, HSD17B1, CSF2, TNFSF10, TGM2, BIRC5, NONO, ENGASE, MAP2, CDK9, KIR3DL1, CYP20A1, NFKBIA, BATF, HDAC9, RYR1, CD55, CLEC12A, TMPO, PDE1B, SLC5A5,
IL1A, PLK3, MOG, CASP3, GPX2, GZMH
